Organism: Homo sapiens
Source: ChEA3 tissue library, endocrine glands
Content: genes co-expressed with the factor in samples of this tissue

Co-expressed genes (300):
HNRNPCP7, GNRH1, FANCB, ZNF484, BARD1, RP11-20L24.1, SAR1A, ZNF627, DDX18P1, TMA16P2, DZIP1L, ZNF625-ZNF20, RRN3, PWWP2A, SOCS4, TMPRSS9, TPST1, ZNF473, ZNF77, SEC61A2, RBBP4, XRCC3, CTD-2561J22.2, IFRD1, NFYA,
SEPTIN7P6, HMGB1P14, ZNF887P, HACD2, NUSAP1, ZBTB34, ZNF441, INSYN2A, AKAP9, RRAGD, SETSIP, AC004980.7, PSEN1, MDFIC, MCM7, BAZ1B, LIN54, NUFIP2, GAPVD1, RBL1, CENPQ, ZNF730, RP11-259G18.2, SHOX2, RP11-39C10.1,
LIN9, AC004980.10, EXOG, TRMT11, ARHGAP5, NUP58, RALGAPA1P1, SLC39A14, ZNF146, TAF9, REV3L, AMD1, AFG2B, YWHAG, KLHL11, GPR3, RPL7L1P3, ATAD2, FAM111B, VCPKMT, CDC25A, RP4-814D15.1, MAGEA12, ZNF644, ZNF35,
STMN1, ZNF394, MTPN, RHEB, LTN1, CSAG1, GS1-124K5.12, MKLN1, SCYL2, M6PR, RP11-1070B7.2, SRPK2, RP11-320L11.2, ZNF367, ALKBH1, MTND4P32, HDGFL1, GPNMB, ZBTB11, VMA21, ZNF680P1, CYCS, LCORL, CDC23, MIS18BP1,
SPDYE16, MKRN2, TYW1B, CHD1, MOB1A, TAF5, RBM24, PDE12, CNTRL, GNG12, OR2L1P, YTHDF2, TMEM38B, DNTTIP2, DDX20, ZFYVE1, ODC1, RABGEF1, WDR49, KRT18P54, TFRC, CHD8, HASPIN, DTL, SPAG5,
MAGEC2, PPM1AP1, NCR3LG1, ZNF398, EIF4A2P2, LAMP2, CDH24, EZH2, ARL5B, CFHR3, FBXO33, RP11-330M2.4, CTDSPL2, KIF24, RASAL2, DYRK3, CENPM, CDK1, BRAF, ULBP3, MAGEA2B, CELF1, THAP12P3, TMPRSS11A, TNPO2,
TICRR, ZNF709, ZNF700, AC073091.2, RP11-295P9.2, VCX3B, SLF1, PVR, LINS1, RP11-1012A1.7, ZNF844, NEU1, C4orf46, YES1, PAGE2, ZNF654, TROAP, POLR2J2, CTD-2114J12.1, ARRDC3, CXADR, RAB8B, RP11-272L13.4, AP000866.1, MYH13,
HSPA14, UBE2C, RLF, RP11-959I15.1, ZNF433, OR2W6P, SUMO2P8, NUP153, PNP, PEX13, RPL21P65, KHDRBS3, ADAM20, HBP1, ANKMY2, CTD-2540L5.9, ONECUT2, ZSCAN26, PMS2P3, LIN7C, CEP97, RP11-1070B7.3, RP11-753G20.2, MTND5P26, CDC42P3,
RSBN1L, RPL23AP30, DDX6, VGF, E2F1, ZNF44, AGFG1, SUCLA2P2, ZKSCAN8, VCX3A, MFAP3, ZNF136, NAMPTP1, USPL1, EIF4EP1, SMIM18, HELLS, RPL21P121, CKAP2L, ZSCAN21, KIF15, ZNF184, VAPA, C9orf153, MCU,
RP11-77K12.1, VCF1, FERMT2, ZNF878, CSAG4, RCOR1, CEND1, MAGEA1, CDK2, BAG4, UBXN7, HRK, KPNA4, WNT16, KLF3P1, TET1P1, RP11-393I2.2, KMT5A, SNRNP40, CTBP2P8, LARP1B, FANCM, PPP1R12A, HOXA11, RP11-225N10.3,
LRR1, KCNG3, RP11-30H9.1, ARRDC4, RBM15, DUTP2, SHOC1, POLA1, PPM1D, SGPP1, SOS2, RBM27, UFM1, NCAPG2, CENPC, RNGTT, PLD6, ZNF292, RAB28P5, HMGB2, AC006539.3, RP11-192M23.1, QSOX2, KCTD7, HSPA8P18,
HEPACAM2, KLHL15, PRPF39, RPL7AP65, KYAT1, RAD1P1, RP11-3K24.2, CKS2, PTGS2, RP3-407E4.4, PTAR1, ZXDA, STRIP2, CDC25C, PPP1R15A, ARL8B, SYNJ1, CD70, TBK1, ERCC6L, NPAT, RP11-173G21.1, CDCA2, RHOQP1, UBQLN1

Transcription factor: ZNF138 (zinc finger protein 138)
